# HMV-II

Organism: Homo sapiens
Source: Harmonizome dataset Sanger Dependency Map Cancer Cell Line Proteomics
Set type: cell line
Association: gene-cell line associations by differential expression of genes across cell lines
Measurement: protein expression by mass spectrometry

cell line derived from Melanoma Tumour (Cell Model Passports, SIDM00291)

Higher abundance (97):
- ACSL1 (acyl-CoA synthetase long chain family member 1)
- ATOX1 (antioxidant 1 copper chaperone)
- RAI1 (retinoic acid induced 1)
- TRMT10C (tRNA methyltransferase 10C, mitochondrial RNase P subunit)
- ASAH1 (N-acylsphingosine amidohydrolase 1)
- TSFM (Ts translation elongation factor, mitochondrial)
- CDK2 (cyclin dependent kinase 2)
- TARS2 (threonyl-tRNA synthetase 2, mitochondrial)
- APLF (aprataxin and PNKP like factor)
- SNCA (synuclein alpha)
- SCO1 (synthesis of cytochrome C oxidase 1)
- SORT1 (sortilin 1)
- GALE (UDP-galactose-4-epimerase)
- NIT2 (nitrilase family member 2)
- ATP6V1H (ATPase H+ transporting V1 subunit H)
- NTPCR (nucleoside-triphosphatase, cancer-related)
- TIPRL (TOR signaling pathway regulator)
- UPP1 (uridine phosphorylase 1)
- FTSJ3 (FtsJ RNA 2'-O-methyltransferase 3)
- ACSL3 (acyl-CoA synthetase long chain family member 3)
- SCAMP3 (secretory carrier membrane protein 3)
- XYLB (xylulokinase)
- LARS2 (leucyl-tRNA synthetase 2, mitochondrial)
- HSD17B7 (hydroxysteroid 17-beta dehydrogenase 7)
- M6PR (mannose-6-phosphate receptor, cation dependent)
- OXA1L (OXA1L mitochondrial inner membrane insertase)
- DTX4 (deltex E3 ubiquitin ligase 4)
- ARHGEF2 (Rho/Rac guanine nucleotide exchange factor 2)
- POLD1 (DNA polymerase delta 1, catalytic subunit)
- ACSS2 (acyl-CoA synthetase short chain family member 2)
- MAFF (MAF bZIP transcription factor F)
- PDHA1 (pyruvate dehydrogenase E1 subunit alpha 1)
- RAB7A (RAB7A, member RAS oncogene family)
- TRNT1 (tRNA nucleotidyl transferase 1)
- IGSF8 (immunoglobulin superfamily member 8)
- DDX24 (DEAD-box helicase 24)
- CNP (2',3'-cyclic nucleotide 3' phosphodiesterase)
- NIT1 (nitrilase 1)
- RAB28P1 (RAB28, member RAS oncogene family pseudogene 1)
- NES (nestin)
- TTC1 (tetratricopeptide repeat domain 1)
- FKBP1A (FKBP prolyl isomerase 1A)
- CLPX (caseinolytic mitochondrial matrix peptidase chaperone subunit X)
- ATP6V1B2 (ATPase H+ transporting V1 subunit B2)
- FASN (fatty acid synthase)
- AGK (acylglycerol kinase)
- MTX1 (metaxin 1)
- QDPR (quinoid dihydropteridine reductase)
- LPIN1 (lipin 1)
- TRIM2 (tripartite motif containing 2)
- TUFM (Tu translation elongation factor, mitochondrial)
- RAB5B (RAB5B, member RAS oncogene family)
- GPX1 (glutathione peroxidase 1)
- STXBP1 (syntaxin binding protein 1)
- ACY1 (aminoacylase 1)
- FDPS (farnesyl diphosphate synthase)
- PIR (pirin)
- PYGB (glycogen phosphorylase B)
- RAB5A (RAB5A, member RAS oncogene family)
- TOLLIP (toll interacting protein)
- ATP6V1D (ATPase H+ transporting V1 subunit D)
- MRPS6 (mitochondrial ribosomal protein S6)
- CYP27A1 (cytochrome P450 family 27 subfamily A member 1)
- GDF15 (growth differentiation factor 15)
- CDH26 (cadherin 26)
- ANXA5 (annexin A5)
- ATP6V1G1 (ATPase H+ transporting V1 subunit G1)
- TIMM50 (translocase of inner mitochondrial membrane 50)
- ATP6V1E1 (ATPase H+ transporting V1 subunit E1)
- UBN1 (ubinuclein 1)
- NDUFB10 (NADH:ubiquinone oxidoreductase subunit B10)
- SAMM50 (SAMM50 sorting and assembly machinery component)
- MVD (mevalonate diphosphate decarboxylase)
- XPNPEP1 (X-prolyl aminopeptidase 1)
- ATP6V1A (ATPase H+ transporting V1 subunit A)
- COA6 (cytochrome c oxidase assembly factor 6)
- NDUFAF7 (NADH:ubiquinone oxidoreductase complex assembly factor 7)
- OVCA2 (OVCA2 serine hydrolase domain containing)
- RRP8 (ribosomal RNA processing 8)
- GLMP (glycosylated lysosomal membrane protein)
- RPS6KA4 (ribosomal protein S6 kinase A4)
- TIMMDC1 (translocase of inner mitochondrial membrane domain containing 1)
- PACSIN2 (protein kinase C and casein kinase substrate in neurons 2)
- ATP6V1C1 (ATPase H+ transporting V1 subunit C1)
- WDFY1 (WD repeat and FYVE domain containing 1)
- TDRKH (tudor and KH domain containing)
- GSTO1 (glutathione S-transferase omega 1)
- VAT1 (vesicle amine transport 1)
- PYCARD (PYD and CARD domain containing)
- LGALS3 (galectin 3)
- APOO (apolipoprotein O)
- MTX2 (metaxin 2)
- LYPLA2 (lysophospholipase 2)
- CCDC51 (coiled-coil domain containing 51)
- CPOX (coproporphyrinogen oxidase)
- TRABD (TraB domain containing)
- STX7 (syntaxin 7)

Lower abundance (100):
USP37, HNRNPM, CIRBP, THOC6, PPDPF, RBM22, CAMSAP2, CRLF2, CAMK4, SHCBP1, LBR, KLF5, ZNF318, IRAK4, NKAP, CRACR2B, NUSAP1, PFKFB3, TCF12, ZBTB32, RPL27A, PTPN2, RFK, NKPD1, TIPIN,
COG2, SEC24D, NDUFV3, C8orf88, UBASH3A, ZWINT, INO80B, SCAF4, PISD, RBM38, GINS4, CENPU, ZNF219, ZNF557, RBM15, PLA2G15, SRPK1, DDX39A, DDR2, SEMA4B, CD300E, HMGN1, CCNYL1, SLC4A2, SCAF11,
PRKCA, KIF4A, CDC34, PRMT2IP, KIFC1, CDCA5, DAP, COX7A2, PPP4R1, CTDSPL2, BASP1, IGHE, KSR1, LENG9, FGB, CHAF1A, UBAP2, TACC3, FASTKD1, MT1X, DICER1, GPR180, SLC39A11, KIF20A, B4GALT5,
REEP3, HLA-A, COX7C, RAB8A, MKI67, ALDH1L2, BAD, JMJD7, DSN1, CEP295NL, CHML, MPPE1, ANKRD30B, RAB12, RELL1, UNG, RBM5, HMGB3, BCCIP, TTK, THOC1, C1orf35, PEX3, PWWP2A, LRCH1

Link: https://cellmodelpassports.sanger.ac.uk/passports/SIDM00291
